Organism: Homo sapiens
Source: Harmonizome dataset DISEASES Experimental Gene-Disease Association Evidence Scores
Set type: disease
Association: gene-disease associations by integrating evidence from experimental studies
Measurement: genetic association by data aggregation from genome-wide association and other genetic association studies

Genes (8):
HLA-DRB1 DEFA1B MTMR3 HLA-A TNFSF13 TNFSF12 MPDU1 ACOXL

Gene set: iga glomerulonephritis
A chronic form of glomerulonephritis characterized by deposits of predominantly immunoglobulin A in the mesangial area (glomerular mesangium). Deposits of complement C3 and immunoglobulin G are also often found. Clinical features may progress from asymptomatic hematuria to end-stage kidney disease. (Experimental Factor Ontology, EFO_0004194)
